Organism: Homo sapiens
Source: DisGeNET, curated associations
Class: Pathologic Function

Associated genes (8):
- MMP9 (matrix metallopeptidase 9): score 0.30; CTD; 1 papers
- MYLK (myosin light chain kinase): score 0.30; CTD; 1 papers
- NOS2 (nitric oxide synthase 2): score 0.30; CTD; 1 papers
- PLAU (plasminogen activator, urokinase): score 0.30; CTD; 1 papers
- S100B (S100 calcium binding protein B): score 0.30; CTD; 1 papers
- TNF (tumor necrosis factor): score 0.30; CTD; 1 papers
- NTN1 (netrin 1): score 0.30; CTD; 1 papers
- MYL9 (myosin light chain 9): score 0.30; CTD; 1 papers

Disease: Vasogenic Cerebral Edema
UMLS: C0472387
